# TFPT (TCF3 fusion partner)

Organism: Homo sapiens
Source: RegNetwork

Targets (8):
EAF1, EAF2, ELL, NOL3, PAWR, RUNDC3A, TCF3, TPM3
